Curated gene-disease associations, DisGeNET
Organism: Homo sapiens

Foveal Hypoplasia and Anterior Segment Dysgenesis: SLC38A8
Foveal hypoplasia (finding): PAX6
Fowler syndrome: FLVCR2
Fragile X Syndrome: FMR1, APP, AFF2
Fragile nails: CARS1
Franceschetti-Klein syndrome: TCOF1
Frank hematuria: CFHR5
Frasier Syndrome: WT1
Freckles: ALDH2
Freeman-Sheldon syndrome: MYH3, NALCN
Fried syndrome: AP1S2
Friedreich Ataxia: FXN
Frontometaphyseal dysplasia: FLNA, MAP3K7
Frontonasal dysplasia, severe microphthalmia, severe facial clefting syndrome: ALX1
Fructose-1,6-Diphosphatase Deficiency: FBP1
Fryns syndrome: PIGN
Fryns-Aftimos Syndrome: ACTG1, ACTB
Fucosidase Deficiency Disease: FUCA1
Fucosidosis Type I: FUCA1
Fucosidosis Type II: FUCA1
Fuhrmann syndrome: WNT7A
Fumarase deficiency: FH
Fumaric aciduria: FH
Functional hyposplenism: FADD
Funisitis (disorder): IL1A
Fusiform Aneurysm: MMP1
GABRIELE-DE VRIES SYNDROME: YY1
GALACTOSIALIDOSIS: CTSA
GALLBLADDER DISEASE 4: ABCG8
GALLOWAY-MOWAT SYNDROME 1: WDR73, ZNF592
GALLOWAY-MOWAT SYNDROME 2, X-LINKED: LAGE3
GALLOWAY-MOWAT SYNDROME 3: OSGEP
GALLOWAY-MOWAT SYNDROME 4: TP53RK
GALLOWAY-MOWAT SYNDROME 5: TPRKB
GALNS Deficiency: GALNS, GLB1
GATA2 Deficiency: GATA2
GAUCHER DISEASE, ATYPICAL, DUE TO SAPOSIN C DEFICIENCY: PSAP
GAUCHER DISEASE, PERINATAL LETHAL: GBA
GAZE PALSY, FAMILIAL HORIZONTAL, WITH PROGRESSIVE SCOLIOSIS, 1: ROBO3, DCC
GAZE PALSY, FAMILIAL HORIZONTAL, WITH PROGRESSIVE SCOLIOSIS, 2: DCC
